# bronchiole development

Organism: Xenopus tropicalis
Source: Gene Ontology annotations
Aspect: biological process
Evidence codes: ISS sequence or structural similarity

The biological process whose specific outcome is the progression of a bronchiole from an initial condition to its mature state. This process begins with the formation of the bronchiole and ends with the mature structure. A bronchiole is the first airway branch that no longer contains cartilage; it is a branch of the bronchi.

Genes annotated directly (1):
- tcf21 (transcription factor 21): acts upstream of or within, ISS

Identifier: GO:0060435
Parent terms: is a respiratory tube development; part of lung development
